# PMC4259415-oncotarget-05-10198-s002.xlsx-Sheet1-AKT Pathway AKT1

Organism: Homo sapiens
Source: Enrichr library Rummagene kinases
Set type: gene sets mined from supplementary tables of open-access papers
Resource: https://rummagene.com/

Genes (515):
SEMA4B CSF2 PTK7 NOS3 IGF1 KDR NCF1C GNB1 IL1A CGB5 NTRK1 FGF17 CSF1 OSM HGF TNFRSF10B GNB5 BMP2 IL13 PIK3R1 GHRH CXCL16 IL3 BIRC8 CCL13
ITGA6 GNA15 ANGPT4 BMP5 EPHA5 IL23A CCR7 CD4 NCF1B PTN CXCL9 LMTK2 GABRA6 CXCL5 GH1 PDE3B PSIP1 CXCL1 PPP2R5D PTEN BMP4 ITGAM GNG3 EIF4E HSP90AA4P
PPP2CA YWHAB FOXO1 CCR6 GSK3B GPR119 CXCR1 FGF1 GNAI2 CDKN1A PTK2B FGF11 CXCL2 CXCL13 IL2RG IL7R PPP2R5B CCL2 IL5RA P2RY13 CCL20 PDGFD ITGAE TNFRSF25 DDR2
CX3CR1 IL7 TNFRSF21 NRG4 PDGFB ATF4 TNFRSF10D GABRD MAP3K5 CCL18 CXCR2 PPP2R3A IL5 IL22RA1 LEFTY1 PPP2R5C EPHB1 EIF4EBP1 NRG1 FGFR3 ITGB2 CCL21 PIK3CG MTOR EPHA1
BDNF GNA11 CD28 ITGA11 INSRR TGFA FGF4 GDF5 PF4V1 MST1R CCL3 CD80 SYK IL16 GDF15 CCR8 GFER CCL23 IL9 MET PDGFA GNB2 TGFB1 GABRA5 ANGPTL6
GDF6 ITGA7 LTBP1 CCR10 FGF6 NTRK3 PFKFB3 KLF10 CCND2 CASP9 EPHB2 RRAS2 CCR2 GMFG ITGAV NTF3 GABRQ IL3RA GNAI1 CHEK1 SEMA4G GABRG2 CDC37 TNFRSF13B PPP2R2B
VEGFD ROR1 CXCR3 GABRB1 GNAL IL11RA PRKDC ROR2 AKT1S1 PPP2R2A LTBP2 FGF20 EPHA8 CGB8 MERTK HSP90AA1 PDPK1 CD40LG CCL15 IL15RA PDGFRA ACVR1 KRAS RET TIMP3
FGF13 PPP2CB IL2RA ITGAD IL4R EPHA7 FGFR2 IL12RB1 WNK1 TGFB2 EPOR ITGAL GAS1 IKBKG FGFR4 CGB1 ITGA9 GABRA3 BTC NRAS IL9R CLEC11A LTBP3 PF4 FLT4
PDGFC CSF2RA CCL28 IL20 EPHB3 AKT3 LMTK3 CX3CL1 TIMP4 CCL3L1 CSHL1 TNFRSF1B PPP2R2C RAF1 YAP1 ITGAX CREB3 RRAS FGFR1 TNFRSF8 CXCR6 EPHB6 FGF7 CGB2 IGF1R
GNG2 FAS GNA13 FGF23 ATXN3 BMP7 CGB3 BTK IL21 LTBP4 GDF10 EGFR ILK TNFRSF11A IL1R1 XCR1 HTT FGF12 CSH2 LEFTY2 FYRD1 HRH4 PPP2R1B YWHAH ALK
PDGFRB IL6R CDKN1B BMP1 THEM4 TIE1 PIP CXCL6 ANGPT2 PROK1 CCND1 CCL7 TNFRSF13C CCL22 JAK1 CCL8 FGF21 GNA14 PIK3R2 AKT2 IL6 GABRB3 CCN2 TEK MUSK
ANGPTL1 BMP6 PPBP GAB1 TNFRSF12A BMPR1A FLT1 SEMA5A EPHA3 IL19 PFKM ITGB8 CGB7 AR CCL19 FGF19 IL17RC ITGA2B PXN IL12RB2 TP53 CSF1R GABRA1 IL22 CER1
FGF14 BMPR1B CCL5 BMP15 GH2 GABRG3 TNFRSF10C TYMP CCR9 CCL24 FGF16 ACVRL1 GNB3 YWHAZ ITGA1 GDF1 IL13RA2 IL13RA1 DDR1 TSC2 TNFAIP6 IL17A CCL4L1 IL12B CCND3
IL11 ITGB1 MDM2 AREG TIMP1 PIK3R5 GNAS SEMA3A ATXN1 GABRE EPHB4 ITGB6 ITGA5 TNFRSF10A IRS1 GAS6 CD70 RYK KIT IL18 BCAP31 CXCL11 OGN BMP8B LMTK1
FLT3 CD2 FGF5 IL10RA NRG3 CCL27 LHB TGFB3 IL23R XIAP BAX IL1B PPP2R3B PPP2R1A HRAS MAPK8IP1 GAB4 RPS6KB1 TNFRSF18 TNFRSF9 BMPR2 BMP3 GNAQ CXCR4 IKBKE
NCF1 ITGB4 ITGA4 CXCL10 IKBKB ERBB2 GAB2 ITGB7 ERBB3 YWHAG CSF2RB PFKFB4 PIK3R4 VEGFB LIFR TSC1 NPTN CCR5 IGF2 IL4 ROS1 GNA12 IL17RA IL10 IL20RA
PFKP SLC2A4 PDPK2P GABRA4 KITLG EPHA2 ITGB3 CREB3L4 ITGA8 NGFR NTRK2 TNFRSF17 PTK2 OSMR GABRG1 TNF MDK PFKFB2 UTS2 DRC4 GPC6 GYS2 IL24 GABRA2 THPO
TNFRSF14 PPP2R5A PGF CHUK IL10RB FGF22 CCL4L2 PFKL BMP10 ATXN10 GYS1 TNFRSF4 PLPP3 CCL17 ITGA2 ITGA10 NRG2 GNAI3 TIMP2 YWHAQ CXCL3 CCR3 CCL25 IL2RB CSH1
LIF CREB1 GAS2 MRAS PENK CCR4 ERBB4 TYRO3 EPHA4 CCL11 ACVR2B IL2 AKT1 VEGFC YWHAE GDF2 SPON1 PIK3R3 CXCR5 GABRB2 ITGA3 IL15 CCL1 CCL3L3 ATXN2
BAD GNG4 GDF9 CCRL2 FGF10 BMP8A INSR PPP2R5E CCR1 GNRH1 FGF2 PTPA FASLG IL12A TNFRSF1A CSF3 ATXN7 EGF IL18R1 CD40 FGF8 CCL4 CSF3R CCL26 GNB4
CXCL14 ITGB5 BCL2 PFKFB1 CXCL12 ANGPT1 AXL GSK3A CD27 DAP NUDT6 FGF18 NTF4 LTA HDGF

Study: PMC4259415
